Organism: Homo sapiens
Source: Harmonizome dataset GeneSigDB Published Gene Signatures
Set type: PubMedID
Association: gene-PubMedID associations by PubMedID of publication reporting gene signature
Measurement: association by data aggregation

Genes (155):
MBP, TRIM22, PTGER4, CST7, IGHD, GP5, KIF13B, DCLRE1C, OAS1, TOB2, STAT4, ITGB2, MNDA, KITLG, CTSS, PF4V1, CD3E, IGHV3-47, IFIT3, IL1RN, ITGA2B, HLA-DMB, FGA, EXO1, ISG15,
PRKCB, TNFSF12, IL7R, IL5, CD96, EXOSC9, IL5RA, COL1A1, LCP2, GBP1, IL1R1, FCER1G, CD4, PTPRC, CD247, IL9, IFIT1, IFITM1, CD2, ALB, ITGB1, PAK2, IRF4, SERPING1, PRF1,
EPOR, SOS2, PRKACB, FCGRT, ZNF395, PSMB9, PSME2, IDO1, CXCL5, CCL5, SEMA3C, CD38, LAMB2, UBE2C, F10, TNFSF10, APP, IFITM3, THBS2, IL17A, CXCL10, TAPBPL, GZMA, CD86, TFRC,
IL6ST, FYB1, F3, ITK, IFI16, MAP3K8, HLA-F, PPP3CB, IGKC, CD3D, CD8A, IL18, CD59, GYPA, CCL23, FCAR, KIT, PIK3CD, CCL19, RGS1, CCR1, PLG, MS4A1, CEACAM8, TNFRSF17,
FN1, IRF1, SPARC, CD44, PSMB8, GZMB, LCK, GNGT1, COL1A2, CXCL11, ARHGDIB, CXCL2, PLAUR, EFCAB13, CD58, LTB, IRF9, CD37, CSF1, CEBPG, CX3CL1, OAS2, LAIR1, CD6, TAP1,
CD28, IFI30, TNFSF13, CSK, F13B, COL3A1, XBP1, CR1, MX1, NEU1, IRF8, THY1, CCR5, LST1, SP2, TGFBR3, PAK5, IL26, CXCL9, IL2, GTPBP1, IL2RG, OAS3, IGHM, IL2RB,
XCL1, CCR2, IFI6, ITGA6, MUC1

Gene list: 19014521-TableS6b
Study: PMID:19014521
Link: http://genesigdb.org/genesigdb/signaturedetail.jsp?signatureId=19014521-TableS6b
